Organism: Rattus norvegicus
Source: Gene Ontology annotations
Aspect: biological process
Evidence codes: ISO sequence orthology

Genes annotated directly (1):
- Mir144 (microRNA 144): involved in, ISO

GO term: negative regulation of reverse cholesterol transport
Any process that stops, prevents or reduces the frequency, rate or extent of reverse cholesterol transport.
Identifier: GO:1903063
Synonyms: down regulation of reverse cholesterol transport; down-regulation of reverse cholesterol transport; downregulation of reverse cholesterol transport
Parent terms: is a negative regulation of cholesterol transport; is a regulation of reverse cholesterol transport
Regulates: negatively regulates reverse cholesterol transport
